Organism: Candidozyma auris
Source: Gene Ontology annotations
Aspect: biological process
Evidence codes: IEA electronic annotation

Genes annotated directly: acts upstream of or within, IEA (10):
B9J08_003856, B9J08_003424, B9J08_004369, B9J08_000100, B9J08_001348, B9J08_001824, B9J08_002829, B9J08_003922, ELM1, B9J08_005249

Further genes annotated to more specific terms (1):
B9J08_003281

GO term: positive regulation of G2/M transition of mitotic cell cycle
Any signaling pathway that activates or increases the activity of a cell cycle cyclin-dependent protein kinase to modulate the switch from G2 phase to M phase of the mitotic cell cycle.
Identifier: GO:0010971
Synonyms: positive regulation of mitotic entry
Parent terms: is a regulation of G2/M transition of mitotic cell cycle; is a positive regulation of mitotic cell cycle phase transition; is a positive regulation of cell cycle G2/M phase transition
Regulates: positively regulates G2/M transition of mitotic cell cycle
Child terms with annotated genes: positive regulation of G2/M transition of mitotic cell cycle involved in cellular response to nitrogen starvation (1)
